microRNA set: regulation of cell communication by electrical coupling
Species: Homo sapiens
Database: miEAA, miRPathDB GO Biological process mature

microRNAs (8):
- hsa-let-7c-3p
- hsa-miR-1-3p
- hsa-miR-185-5p
- hsa-miR-196b-5p
- hsa-miR-199a-5p
- hsa-miR-3148
- hsa-miR-507
- hsa-miR-557
